Disease: Latent Tuberculosis
Species: Homo sapiens
Database: DisGeNET, all sources
UMLS: C1609538
Class: Disease or Syndrome

Score 0.1 to 0.3 (4):
IFNG, IL2, CXCL10, TNF

Score below 0.1, mostly text-mined (179):
ESAT, TLR2, TST, IL1B, IL17A, P4HB, CFP, SP110, IFNA1, IFNA13, CCL2, SLC11A1, CSF2, IL2RA, TLR4, IL22, IL23A, CAMP, FCGR3A, FCGR3B, GEM, HIF1A, HLA-DRB1, HLA-E, HPD,
IL5, IL10, IL13, IL15, ISG20, KIR3DL1, MBL2, MMP9, MYD88, NOS2, CXCL11, THBD, SOCS1, TNFSF13, CCN6, SOCS3, ANP32B, GNLY, TNFSF13B, AGO2, VSX1, TLR9, TOLLIP, RETN, THEMIS,
ADA, ANXA1, APC, FASLG, TSPO, CD1B, CD14, CD36, ENTPD1, CD44, CDH1, CDX2, CHRM3, CISH, CCR5, CYBB, SEPTIN1, HBEGF, FCGR1A, FCN2, FOXO3, FN1, GAB1, GC, GLS,
GZMB, CFH, HLA-A, HLA-DOA, HLA-DQA1, HLA-DRA, HRES1, IFNAR1, IL4, TNFRSF9, IDO1, ITGAX, KLK1, LAG3, LCN2, LEP, MMP14, NCAM1, NOTCH4, PDCD1, ABCB1, PPARG, PPIA, MAPK1, PSMB8,
PSMB9, PTX3, PLAAT4, TRIM27, RPL17, SAT1, CCL1, CCL8, CCL11, SETMAR, SNCA, SPP1, STAT3, TLR1, VDR, WNT3, CXCR4, TP63, MARCO, TNFSF14, SOCS2, CDK5R1, NR1I2, IL32, CD163,
ADIPOQ, ISG15, SPATA2, GAB2, KLRG1, GPA33, CLEC4M, TLR6, BATF, IL24, TPPP, TRIM32, TBC1D9, RIGI, PART1, HPGDS, CD209, TRAT1, FOXP3, IRAK4, IL17D, ADAM22, TMED9, MARCHF1, IL26,
MYDGF, SMURF1, HAMP, IL21, ROBO3, HAVCR2, TRIM4, INTS4, IL17F, DBA2, TIRAP, SLCO6A1, MDP1, IL23R, NLRC3, IL27, STING1, GSTK1, RTL1, SMIM10L2A, MIR142, MIR17, MIR212, MIR20B, SMIM10L2B,
MIR3680-1, TST1, TST2, RPL17-C18orf32
